Compound: clemastine
Species: Homo sapiens
Database: Probes & Drugs

Targets (6):
- PMP22 (peripheral myelin protein 22): biochemical pActivity 4.52
- GMNN (geminin DNA replication inhibitor): biochemical pActivity 4.5
- LMNA (lamin A/C): biochemical pActivity 5.35
- BLM (BLM RecQ like helicase): biochemical pActivity 6.55
- MEN1 (menin 1): biochemical pActivity 4.9
- KMT2A (lysine methyltransferase 2A): biochemical pActivity 4.9
